PMC8014352 F5
Homo sapiens, Enrichr library PFOCR Pathways 2023

Study: PMC8014352
Set type: genes read from a pathway figure of a published paper
Resource: https://pfocr.wikipathways.org/

Genes (11):
- SRC (SRC proto-oncogene, non-receptor tyrosine kinase)
- IGFBP1 (insulin like growth factor binding protein 1)
- FOXO1 (forkhead box O1)
- MAK (male germ cell associated kinase)
- NR2F1 (nuclear receptor subfamily 2 group F member 1)
- MTOR (mechanistic target of rapamycin kinase)
- IGF1 (insulin like growth factor 1)
- IRS1 (insulin receptor substrate 1)
- PGR (progesterone receptor)
- PTEN (phosphatase and tensin homolog)
- ZIC2 (Zic family zinc finger 2)
